RCOR2 (REST corepressor 2) (part 1 of 3)
Homo sapiens, GTRD 20.06

Method: at least one ChIP-seq meta-cluster of the factor in the promoter, -1000 to +100 bp from the transcription start site

Bound genes (6912):
A2M AAAS AADACP1 AADAT AAK1 AANAT AAR2 AARS2 AASDH AASDHPPT AASS AATBC ABCA1 ABCA15P ABCA17P ABCA3 ABCA4 ABCA5 ABCA7 ABCB1 ABCB10 ABCB4 ABCB6 ABCB9 ABCC11
ABCC2 ABCC3 ABCC4 ABCC5 ABCC6 ABCC6P2 ABCD3 ABCF3 ABHD12 ABHD16A ABHD17B ABHD18 ABHD5 ABI2 ABLIM1 ABLIM2 ABRAXAS2 ABT1 ABTB3 AC001226.1 AC002101.1 AC002128.2 AC004069.1 AC004233.1 AC004233.2
AC004771.3 AC004817.3 AC004832.4 AC004908.2 AC005013.1 AC005224.1 AC005332.4 AC005523.1 AC005546.1 AC005828.4 AC005920.1 AC005921.2 AC006116.6 AC006441.1 AC006449.6 AC006483.2 AC007114.2 AC007216.2 AC007250.1 AC007563.2 AC007637.1 AC007861.2 AC007991.3 AC008434.1 AC008438.2
AC008440.3 AC008443.4 AC008572.1 AC008592.2 AC008608.2 AC008667.4 AC008735.2 AC008738.6 AC008750.5 AC008764.6 AC008875.1 AC008914.1 AC009093.4 AC009127.1 AC009133.2 AC009133.4 AC009163.7 AC009269.5 AC009309.1 AC009570.1 AC009720.1 AC009961.1 AC010319.3 AC010327.5 AC010333.3
AC010487.3 AC010504.1 AC010729.2 AC010735.2 AC010883.1 AC010976.1 AC011396.1 AC011445.2 AC011450.1 AC011466.1 AC011500.3 AC011731.1 AC012291.2 AC012456.2 AC012485.1 AC012511.1 AC013546.1 AC013549.3 AC013762.1 AC015795.1 AC015802.5 AC015849.2 AC015908.3 AC015917.2 AC015936.2
AC015967.1 AC016405.2 AC016586.1 AC016738.1 AC018511.1 AC018511.2 AC018653.1 AC020891.2 AC020931.1 AC020978.4 AC021016.3 AC021594.2 AC022098.4 AC022144.1 AC022146.2 AC022400.4 AC022447.2 AC022498.1 AC022509.4 AC022511.1 AC023137.1 AC023300.1 AC024610.2 AC025048.1 AC025162.2
AC025165.4 AC026202.3 AC027287.2 AC027601.3 AC034187.1 AC040914.1 AC048341.2 AC048344.4 AC048387.1 AC051619.6 AC051649.1 AC064801.1 AC067930.1 AC068389.2 AC068473.5 AC068675.1 AC068888.2 AC069120.1 AC073263.2 AC073283.2 AC073389.1 AC073842.1 AC074032.1 AC074050.2 AC074286.1
AC074327.1 AC078802.1 AC078962.3 AC079305.1 AC079336.1 AC079447.1 AC080013.5 AC080075.1 AC083843.2 AC083880.1 AC084018.1 AC084018.2 AC084082.1 AC084781.2 AC084871.1 AC087289.1 AC087521.3 AC087623.3 AC090607.5 AC090630.1 AC091133.1 AC091133.3 AC091212.1 AC092068.1 AC092140.1
AC092171.4 AC092620.2 AC092675.1 AC092720.1 AC092941.2 AC093503.1 AC093512.1 AC093627.3 AC093904.1 AC096920.1 AC096947.1 AC097532.2 AC097641.2 AC100791.1 AC103843.1 AC104123.1 AC104521.1 AC104532.2 AC104534.1 AC104695.4 AC104985.1 AC105429.1 AC105935.1 AC106791.2 AC107884.2
AC108488.2 AC110769.1 AC110769.2 AC111149.2 AC111170.2 AC111182.1 AC113615.1 AC114271.1 AC114401.1 AC114488.3 AC114730.1 AC114956.3 AC115989.1 AC116025.2 AC116366.1 AC117383.1 AC118553.1 AC118658.1 AC120053.1 AC120498.9 AC123595.2 AC124067.4 AC124861.1 AC126763.1 AC127002.2
AC127024.3 AC128709.3 AC131009.2 AC131235.3 AC131254.2 AC133550.3 AC133552.5 AC133919.2 AC134312.6 AC134349.1 AC135048.3 AC135050.5 AC135371.1 AC138512.1 AC138811.1 AC142472.1 AC145124.1 AC145285.3 AC242426.2 AC242426.3 AC243585.2 AC245014.1 AC245014.3 AC246785.3 AC254633.1
ACAA1 ACAA2 ACAD9 ACAP3 ACBD4 ACD ACE ACER2 ACKR2 ACOT11 ACOT2 ACOT6 ACOT7 ACOX2 ACOX3 ACSF2 ACSL3 ACSL5 ACSL6 ACSL6-AS1 ACSM1 ACSM2B ACSM3 ACSS2 ACSS3
ACTA2 ACTB ACTL6A ACTN3 ACTN4 ACTR3 ACTR3B ACTR5 ACTR6 ACVR1 ACVR1B ACY3 ACYP2 AD000671.3 ADA ADAM10 ADAM23 ADAMTS1 ADAMTS14 ADAMTS20 ADAMTS5 ADAMTS7P4 ADAMTSL4 ADAMTSL5 ADAP1
ADAR ADAT2 ADCY10 ADCY9 ADD3 ADGRA3 ADGRB3 ADGRG1 ADGRG3 ADGRG6 ADGRL1 ADH6 ADIPOR2 ADK ADM ADNP ADPRHL1 ADPRS ADRA1D ADRA2C ADRM1 ADSL ADSS1 AF213884.3 AFF1
AFG2A AFG3L1P AFG3L2 AFM AFMID AFP AGA AGAP1-IT1 AGBL5 AGBL5-AS1 AGGF1 AGL AGMAT AGO2 AGPAT3 AGPAT5 AGPS AGPS-DT AGRN AGT AGXT AHCTF1 AHCY AHSA2P AHSG
AIF1 AIFM2 AIFM3 AIG1 AIMP2 AJ003147.2 AJ009632.2 AJUBA AK2 AK9 AKAP1 AKAP1-DT AKAP10 AKAP12 AKAP19 AKAP2 AKAP6 AKNA AKNAD1 AKR1C4 AKR1D1 AKT2 AKTIP AL008718.2 AL020996.1
AL021878.2 AL022313.2 AL022323.2 AL031665.2 AL034428.1 AL034548.1 AL049597.2 AL049648.1 AL050320.1 AL109945.1 AL117335.1 AL117378.2 AL117382.2 AL118558.3 AL122034.1 AL132711.1 AL133299.1 AL133551.1 AL136141.1 AL136181.1 AL137802.2 AL137804.1 AL138831.2 AL138995.1 AL139035.1
AL139099.4 AL139120.1 AL139412.1 AL157371.1 AL157400.3 AL158152.2 AL160290.1 AL160408.4 AL160408.5 AL161668.1 AL161937.1 AL162591.2 AL162713.1 AL353708.1 AL353747.2 AL353801.3 AL354707.1 AL354861.3 AL354919.2 AL355303.1 AL355803.1 AL355870.1 AL356309.1 AL356310.1 AL356441.1
AL357033.3 AL357518.1 AL358613.2 AL358933.1 AL359182.1 AL360012.1 AL360268.2 AL360270.3 AL365356.4 AL390294.1 AL392046.1 AL445309.1 AL445490.1 AL450468.2 AL451085.1 AL513165.1 AL513211.1 AL589923.1 AL589990.1 AL590787.1 AL592295.4 AL592402.1 AL627171.1 AL627230.4 AL645608.8
AL663074.1 AL807740.1 ALAS1 ALB ALCAM ALDH16A1 ALDH1A2 ALDH3A2 ALDH3B1 ALDOA ALDOC ALG1 ALG10 ALG10B ALG11 ALG13 ALG14 ALG1L1P ALG3 ALG5 ALKBH1 ALKBH2 ALKBH3-AS1 ALKBH6 ALLC
ALOX12P2 ALOXE3 ALPK2 ALPL ALYREF AMBP AMBRA1 AMDHD1 AMMECR1L AMN1 AMN1-AS1 AMOTL2 AMPD2 AMPD3 ANAPC11 ANAPC13 ANAPC15 ANAPC16 ANAPC5 ANAPC7 ANG ANGEL2 ANGPTL5 ANGPTL8 ANKAR
ANKEF1 ANKFN1 ANKLE2 ANKMY2 ANKRD1 ANKRD11 ANKRD12 ANKRD13A ANKRD13C ANKRD13C-DT ANKRD13D ANKRD20A5P ANKRD23 ANKRD24 ANKRD31 ANKRD36C ANKRD37 ANKRD39 ANKRD40 ANKRD46 ANKRD54 ANKRD55-AS1 ANKRD6 ANKRD65 ANKRD9
ANKS3 ANKS4B ANKUB1 ANLN ANO10 ANO6 ANXA2 ANXA2R ANXA4 ANXA5 ANXA9 AOC4P AOPEP AP000350.5 AP000721.2 AP000769.2 AP001025.1 AP001046.1 AP001160.2 AP001160.3 AP001432.1 AP001453.2 AP001469.3 AP001625.2 AP001972.4
AP002761.2 AP003064.1 AP003119.3 AP003128.1 AP003306.1 AP003392.4 AP005329.3 AP1AR AP1B1 AP1G2 AP1M1 AP1S1 AP2A1 AP2A2 AP2S1 AP3B1 AP3B2 AP3M1 AP3S1 AP3S2 AP4B1 AP5M1 AP5S1 APAF1 APBA3
APBB1 APBB2 APC APC2 API5 APLF APMAP APOA1 APOA2 APOA5 APOB APOC2 APOC3 APOE APOL1 APOL2 APOLD1 APPBP2 APTR AQP10 AQP3 ARAF ARAP1 ARB2A ARCN1
AREL1 ARF1 ARF5 ARFGEF2 ARFIP2 ARFRP1 ARG1 ARHGAP1 ARHGAP11B-DT ARHGAP24 ARHGAP26 ARHGAP27 ARHGAP28 ARHGAP4 ARHGAP40 ARHGAP45 ARHGDIA ARHGEF1 ARHGEF12 ARHGEF16 ARHGEF17 ARHGEF17-AS1 ARHGEF2 ARHGEF2-AS1 ARHGEF26-AS1
ARHGEF37 ARHGEF40 ARID1A ARID1B ARID2 ARID3A ARID5A ARID5B ARK2N ARL15 ARL17A ARL17B ARL2 ARL2-SNX15 ARL5B ARL6IP1 ARL6IP5 ARMC6 ARMC9 ARMH1 ARNT ARPC3 ARPC4 ARPC4-TTLL3 ARPC5
ARPP19 ARRB1 ARRDC3 ARSB ARSF ARX ASAH1 ASB1 ASB16-AS1 ASB6 ASB9 ASCC2 ASCC3 ASF1A ASGR1 ASGR2 ASH2L ASPH ASPHD1 ASPSCR1 ASS1 ASTE1 ASTILCS ASXL1 ASXL2
ATAD1 ATAD2 ATAD3B ATAD5 ATE1 ATF6 ATF6-DT ATF7 ATF7-NPFF ATF7IP ATG12 ATG16L1 ATG16L2 ATG3 ATG4B ATG4D ATG5 ATL1 ATL2 ATN1 ATOH1 ATOH8 ATOSA ATP13A1 ATP13A4
ATP1A1 ATP1A1-AS1 ATP1B1 ATP1B3 ATP23 ATP2A2 ATP2C2-AS1 ATP5F1A ATP5F1E ATP5IF1 ATP5MC1 ATP5MC2 ATP5MFP1 ATP6V1C1 ATP6V1G2 ATP6V1G2-DDX39B ATP6V1H ATP7B ATP8A1 ATP8A2 ATP8B1-AS1 ATP8B3 ATPAF2 ATR ATRNL1
ATXN1 ATXN2L ATXN7 ATXN7L3B AUP1 AURKA AUTS2 AVIL AVPI1 AXIN2 AXL AZIN1 AZIN2 B2M B3GALNT2 B3GALT5 B3GALT5-AS1 B3GAT3 B3GNT2 B3GNT3 B3GNT4 B4GALNT3 B4GALT4 B4GALT5 B4GAT1
B4GAT1-DT B9D2 BAAT BABAM2 BACC1 BACE1 BACH2 BAG6 BARHL1 BASP1 BATF BATF2 BATF3 BBC3 BBIP1 BBLN BBOX1 BBS10 BCAM BCAN-AS2 BCAP31 BCAR3 BCAT1 BCKDHB BCKDK
BCL10 BCL11A BCL2L1 BCL2L11 BCL2L2 BCL2L2-PABPN1 BCL3 BCL7B BCL9L BCO2 BCRP3 BCS1L BDH1 BDNF BDP1 BEND5 BEND6 BEST3 BET1 BFSP1 BHLHA15 BHLHE22-AS1 BHLHE40-AS1 BICD1 BICD1-AS1
BICRA BIRC2 BIRC5 BISPR BIVM BLOC1S1 BLTP2 BLTP3B-DT BMERB1 BMF BMP1 BMP4 BMP8A BMPR1A BMS1 BMS1P1 BNIP1 BOC BOD1L1 BORCS5 BORCS7 BPHL BPIFB1 BPIFB2 BPNT1
BRAF BRAP BRD3OS BRF1 BRF2 BRI3 BRI3BP BRINP1 BRIP1 BRME1 BRMS1 BRPF3 BSG BST2 BTBD19 BTBD6 BTBD7 BTF3L4 BTG1 BTN3A3 BTNL12P BUD13 BUD13-DT BUD31 BX284668.6
BZW1 BZW2 C10orf88 C10orf90 C11orf68 C12orf56 C12orf57 C12orf76 C14orf93 C15orf40 C16orf46 C16orf95-DT C17orf58 C17orf75 C18orf54 C19orf12 C19orf25 C19orf44 C19orf73 C1D C1orf220 C1orf35 C1orf52 C1orf56 C1QBP
C1QL1 C1QTNF6 C1RL C2 C20orf204 C21orf91 C22orf39 C22orf46P C2CD3 C2CD4A C2CD5 C2orf15 C2orf42 C2orf72 C2orf76 C2orf78 C3 C4BPA C4BPB C4orf36 C5 C6orf120 C6orf47 C6orf62 C6orf89
C8A C8B C8G C8orf76 C9orf40 C9orf43 C9orf72 C9orf78 C9orf85 CA13 CA14 CA5A CA8 CA9 CAB39 CAB39L CABIN1 CABLES1 CABLES2 CABYR CACNA1A CACNA1D CACNA2D1 CACNA2D4 CACNB1
CACNG5 CACTIN CADM1 CADM2 CAGE1 CALM1 CALM3 CALR3 CALU CAMK2G CAMK2N1 CAMKK1 CAMLG CAMSAP2 CAMTA2 CAND1 CANT1 CAP1 CAP2 CAPG CAPN11 CAPN12 CAPN2 CAPNS1 CAPS
CAPZA1 CARD10 CARD19 CARD8 CARHSP1 CARNMT1 CARS2 CASC11 CASKIN2 CASP10 CASP2 CASP3 CASP4 CASP8 CASP9 CASTOR1 CASTOR3P CASZ1 CATSPER4 CATSPERG CATSPERZ CAV3 CBFB CBLB CBLC
CBLL1 CBLN3 CBX1 CBX2 CBX3P2 CBX4 CC2D1A CCAR1 CCAR2 CCDC102B CCDC106 CCDC107 CCDC116 CCDC117 CCDC124 CCDC125 CCDC144NL CCDC15 CCDC157 CCDC159 CCDC163 CCDC18 CCDC191 CCDC192 CCDC194
CCDC198 CCDC22 CCDC3 CCDC33 CCDC38 CCDC42 CCDC43 CCDC47 CCDC57 CCDC61 CCDC69 CCDC71 CCDC83 CCDC85B CCDC86 CCDC87 CCDC88A CCDC88B CCDC90B CCDC92B CCHCR1 CCL15 CCL16 CCL20 CCL3-AS1
CCN2 CCNC CCNG2 CCNJL CCNP CCNT1 CCNT2 CCPG1 CCR10 CCT2 CCT3 CCT6A CCT7 CCT7P2 CCZ1 CCZ1B CD200 CD274 CD2BP2 CD300LG CD320 CD37 CD38 CD40 CD63
CD7 CD72 CD83 CD8A CDA CDAN1 CDC14A CDC14B CDC16 CDC20 CDC25B CDC25C CDC34 CDC37L1 CDC37L1-DT CDC42 CDC42BPG CDC42EP1 CDC42EP4 CDC42SE1 CDC50A CDC6 CDC73 CDCA2 CDH22
CDH24 CDH26 CDIN1 CDIP1 CDK12 CDK18 CDK19 CDK2AP1 CDK3 CDK4 CDK5RAP1 CDK5RAP2 CDK5RAP3 CDK9 CDKAL1 CDKL3 CDKL4 CDKN1A CDKN1B CDKN2D CDKN3 CDR2 CDYL CDYL-AS1 CEACAM1
CEACAM16-AS1 CEBPB CEBPB-AS1 CEBPG CELSR1 CELSR2 CELSR3 CEMIP CEMIP2 CENATAC CENPA CENPS CENPS-CORT CENPT CENPU CEP112 CEP128 CEP15 CEP164 CEP250 CEP295 CEP57 CEP57L1 CEP63 CEP70
CEP76 CERCAM CERS1 CERS6 CES1 CES2 CFAP126 CFAP20 CFAP206 CFAP251 CFAP276 CFAP298 CFAP36 CFAP418 CFAP43 CFAP54 CFAP57 CFAP61 CFAP65-AS1 CFAP68 CFAP69 CFAP74 CFAP97P1 CFB CFD
CFDP1 CFL1P1 CFLAR CFLAR-AS1 CGB1 CGB2 CGRRF1 CH25H CHAMP1 CHCHD2 CHCHD3 CHCT1 CHD1 CHD1L CHD2 CHD3 CHD6 CHD7 CHD8 CHD9 CHERP CHFR CHI3L2 CHILL1 CHKB
CHML CHMP1B CHMP6 CHN2 CHODL CHP1 CHPF2 CHPT1 CHRNB4 CHST12 CHST9 CHTF8 CIAO2B CIB4 CIDEC CIITA CILK1 CIMIP2C CIP2A CIPC CIRBP CISD2 CISH CISTR CITED2
CITED4 CKAP5 CKB CKLF CKLF-CMTM1 CKS2 CLASP1 CLCN7 CLDN10-AS1 CLDN11 CLDN14 CLDN19 CLDN23 CLDN4 CLDN6 CLEC18A CLIC1 CLK1 CLK3 CLK4 CLMN CLN6 CLNS1A CLOCK CLP1
CLPB CLTB CLU CLUL1 CLVS1 CLYBL CMC2 CMKLR2 CMPK1 CMTM3 CMTM8 CMTR1 CMTR2 CNBD2 CNEP1R1 CNIH1 CNIH2 CNIH3 CNKSR1 CNKSR3 CNN3 CNNM1 CNNM2 CNNM4 CNOT1
CNOT10 CNOT11 CNOT6 CNOT8 CNOT9 CNP CNPPD1 CNPY4 CNTNAP1 COA6 COA6-AS1 COA7 COASY COG1 COG2 COG7 COG8 COIL COL16A1 COL18A1-AS2 COL27A1 COL8A1 COL8A2 COL9A2 COLEC11
COLGALT1 COMMD1 COMMD2 COMMD5 COMMD6 COMMD7 COMT COMTD1 COPS4 COPS5 COPS7B COPS8 COPS8-DT COPZ1 COQ6 COQ7 COQ7-DT CORO1C CORO2A COSMOC COTL1 COX14 COX15 COX20 COX4I1
COX7A2 COX8A CP CPB2 CPD CPE CPEB4 CPLX2 CPN2 CPNE2 CPNE8 CPPED1 CPSF1 CPSF3 CPSF4 CPSF4L CPSF6 CPT2 CPVL CRACR2B CRAT CRB2 CRBN CREB1 CREB3L4
CREBRF CREM CRIP3 CRIPTO CRISPLD2 CRK CRKL CRLF3 CRLS1 CROCCP2 CRTC1 CRYBG1 CRYBG3 CRYM CRYZ CRYZL1 CRYZL2P CRYZL2P-SEC16B CS CSF2 CSGALNACT1 CSK CSMD3 CSNK1A1 CSNK1D
CSNK1G3 CSPP1 CSRNP1 CSRNP2 CST5 CSTF1 CSTF3 CSTF3-DT CSTPP1 CT66 CT75 CTCF CTDP1 CTDSP1 CTDSP2 CTH CTNNA1 CTNNAL1 CTNNB1 CTNNBL1 CTNND1 CTNND2 CTPS1 CTSA CTSB
CTSD CTSH CTTN CTXN2 CUEDC1 CUEDC2 CUL3 CUL4A CUL7 CUL9 CUTALP CUX1 CWC15 CWC25 CWF19L2 CXCL2 CXXC5 CYB561A3 CYB5A CYB5B CYB5D2 CYB5R3 CYB5R4 CYBA CYCS
CYGB CYLD CYLD-AS1 CYP19A1 CYP20A1 CYP27A1 CYP2AB1P CYP2E1 CYP2J2 CYP2R1 CYP3A43 CYP4B1 CYP4F12 CYP4F2 CYP4V2 CYP51A1 CYP51A1-AS1 CYP7A1 CYP8B1 CYREN CYSTM1 CYTH1 CYTIP DAAM1 DAB1
DAB2IP DAG1 DAGLB DALRD3 DAND5 DAO DAP-DT DAPK2 DAPK3 DAZAP2 DBF4 DBF4B DBI DBP DCAF1 DCAF11 DCBLD2 DCLRE1B DCP1A DCTD DCTN1 DCTN3 DCTN4 DCUN1D3 DCUN1D4
DCXR DCXR-DT DDAH2 DDB1 DDB2 DDC DDIAS DDIT4 DDR1 DDT DDX1 DDX11L10 DDX11L5 DDX17 DDX18 DDX23 DDX31 DDX39B DDX42 DDX52 DDX54 DDX55 DDX59 DEAF1 DECR2
DEF6 DEF8 DEK DENND10 DENND1A DENND1C DENND2A DENND2B DENND2C DENND3 DENND4A DENND5B-AS1 DENND6A-DT DENR DEPDC1 DEPDC5 DEPDC7 DEPP1 DESI2 DET1 DEXI DFFA DGAT1 DGAT2 DGCR8
DGKA DGKE DGUOK DHDDS DHFR2 DHH-AS1 DHODH DHRS12 DHRS13 DHRS3 DHRS4-AS1 DHRS4L2 DHRS7B DHTKD1 DHX16 DHX33 DHX38 DHX40 DHX8 DHX9 DIAPH1 DIAPH2 DIAPH3 DIDO1 DIO1
DIP2B DIP2C DISC1 DIXDC1 DKK1 DLC1 DLEU2 DLG2 DLG5 DLGAP4 DLGAP5 DLK2 DLST DLX6 DMAC2L DMAP1 DMGDH DMKN DMPK DMTF1 DMTN DMXL2 DNAAF3 DNAAF4 DNAAF4-CCPG1
DNAAF5 DNAAF8 DNAH11 DNAH14 DNAH2 DNAI1 DNAI2 DNAJA2 DNAJA2-DT DNAJB11 DNAJB12 DNAJB2 DNAJB4 DNAJB5 DNAJB5-DT DNAJC2 DNAJC25 DNAJC25-GNG10 DNAJC6 DNAJC8 DNASE1 DNM1P46 DNM2 DNMT1 DNMT3A
DNMT3B DNPEP DNPH1 DOC2A DOCK4 DOCK6 DOCK7 DOCK7-DT DOHH DOK4 DOLPP1 DONSON DOP1B DOT1L DPAGT1 DPF1 DPF2 DPH1 DPP3 DPP9 DPY19L1 DPY19L2P5 DPY19L3 DPY30 DPYD
DQX1 DR1 DRAP1 DRC3 DRC4 DRC7 DRC8 DRG1 DRG2 DSC2 DSCAM DSP DSP-AS1 DST DTD1 DTD2 DTNA DTNB DTWD1 DTWD2 DTX4 DUBR DUS2 DUSP10 DUSP11
DUSP3 DUSP6 DUSP7 DUSP9 DYM DYNC1I2 DYNC1LI2 DYNC2I1 DYNLT1 DYNLT2 DYNLT2B DYNLT4 DYSF DZIP3 E2F1 E2F2 E2F3 E2F4 E2F6 E2F7 EAPP EARS2 EBAG9 EBF1 EBF4
EBLN3P ECE2 ECH1 ECI1 ECI2 ECI2-DT ECPAS ECSIT ECT2 EDC4 EDDM13 EDIL3 EDIL3-DT EEF1A1 EEF1A1P23 EEF1AKMT2 EEF1B2 EEF1E1 EEF2K EEIG1 EEPD1 EFCAB12 EFEMP2 EFL1 EFNA1
EFNA3 EFNA4 EFNA4-EFNA3 EFR3B EGFR-AS1 EHBP1 EHBP1L1 EHD2 EHD4 EI24 EIF1B EIF2AK4 EIF2B3 EIF2B5 EIF3D EIF3F EIF3G EIF4A2 EIF4E2 EIF4ENIF1 EIF4G1 EIF5A EIF5A2 EIF5B EIF6
EIPR1 ELAPOR1 ELAVL1 ELAVL2 ELF1 ELF3 ELK3 ELK4 ELL ELL2 ELL3 ELMO2 ELMOD3 ELN ELN-AS1 ELOA-AS1 ELOVL1 ELOVL2 ELOVL2-AS1 ELOVL3 ELOVL5 ELOVL6 ELP1 ELP3 EMC1
EMC2 EMC6 EMG1 EMILIN1 EML2 ENAH ENKUR ENO3 ENOSF1 ENOX1 ENPP3 ENSA ENSG00000100101 ENSG00000105889 ENSG00000115239 ENSG00000120709 ENSG00000124224 ENSG00000124593 ENSG00000144455 ENSG00000146147 ENSG00000154874 ENSG00000156273 ENSG00000158169 ENSG00000158482 ENSG00000158747
ENSG00000163156 ENSG00000165121 ENSG00000167807 ENSG00000171570 ENSG00000171714 ENSG00000172014 ENSG00000174840 ENSG00000175170 ENSG00000176912 ENSG00000180189 ENSG00000181222 ENSG00000182257 ENSG00000186301 ENSG00000186854 ENSG00000187534 ENSG00000196096 ENSG00000196295 ENSG00000196605 ENSG00000196826 ENSG00000197099 ENSG00000197536 ENSG00000197670 ENSG00000197912 ENSG00000198211 ENSG00000200084
ENSG00000203321 ENSG00000203497 ENSG00000203546 ENSG00000203804 ENSG00000204709 ENSG00000205622 ENSG00000205716 ENSG00000206120 ENSG00000206417 ENSG00000212127 ENSG00000213014 ENSG00000213025 ENSG00000213026 ENSG00000213149 ENSG00000213160 ENSG00000213204 ENSG00000213228 ENSG00000213904 ENSG00000213946 ENSG00000214189 ENSG00000214347 ENSG00000214369 ENSG00000214646 ENSG00000214826 ENSG00000214900
ENSG00000215006 ENSG00000215110 ENSG00000215154 ENSG00000215464 ENSG00000215483 ENSG00000215838 ENSG00000215878 ENSG00000216331 ENSG00000217094 ENSG00000217801 ENSG00000218363 ENSG00000218617 ENSG00000220378 ENSG00000220412 ENSG00000221857 ENSG00000223398 ENSG00000223473 ENSG00000223478 ENSG00000223503 ENSG00000223508 ENSG00000223653 ENSG00000223716 ENSG00000223745 ENSG00000224032 ENSG00000224043
ENSG00000224086 ENSG00000224093 ENSG00000224157 ENSG00000224277 ENSG00000224366 ENSG00000224467 ENSG00000224579 ENSG00000224616 ENSG00000224713 ENSG00000224916 ENSG00000225365 ENSG00000225506 ENSG00000225511 ENSG00000225650 ENSG00000225880 ENSG00000225969 ENSG00000226200 ENSG00000226239 ENSG00000226240 ENSG00000226580 ENSG00000227028 ENSG00000227036 ENSG00000227110 ENSG00000227634 ENSG00000227644
ENSG00000227722 ENSG00000227873 ENSG00000228002 ENSG00000228015 ENSG00000228044 ENSG00000228065 ENSG00000228144 ENSG00000228175 ENSG00000228274 ENSG00000228323 ENSG00000228327 ENSG00000228350 ENSG00000228393 ENSG00000228432 ENSG00000228624 ENSG00000228695 ENSG00000228700 ENSG00000228782 ENSG00000228791 ENSG00000228816 ENSG00000228839 ENSG00000228903 ENSG00000228933 ENSG00000229143 ENSG00000229167
ENSG00000229539 ENSG00000229582 ENSG00000229666 ENSG00000229758 ENSG00000229931 ENSG00000229970 ENSG00000230021 ENSG00000230084 ENSG00000230121 ENSG00000230124 ENSG00000230161 ENSG00000230201 ENSG00000230216 ENSG00000230310 ENSG00000230438 ENSG00000230457 ENSG00000230530 ENSG00000230555 ENSG00000230570 ENSG00000230595 ENSG00000230647 ENSG00000230695 ENSG00000230910 ENSG00000230952 ENSG00000230953
ENSG00000230955 ENSG00000231113 ENSG00000231170 ENSG00000231188 ENSG00000231196 ENSG00000231424 ENSG00000231840 ENSG00000231856 ENSG00000231920 ENSG00000231988 ENSG00000232354 ENSG00000232504 ENSG00000232546 ENSG00000232874 ENSG00000232912 ENSG00000233038 ENSG00000233058 ENSG00000233081 ENSG00000233098 ENSG00000233255 ENSG00000233383 ENSG00000233396 ENSG00000233780 ENSG00000233825 ENSG00000234076
ENSG00000234350 ENSG00000234494 ENSG00000234509 ENSG00000234535 ENSG00000234690 ENSG00000234703 ENSG00000235010 ENSG00000235020 ENSG00000235021 ENSG00000235214 ENSG00000235371 ENSG00000235494 ENSG00000235501 ENSG00000235586 ENSG00000235785 ENSG00000235790 ENSG00000235910 ENSG00000235944 ENSG00000236153 ENSG00000236244 ENSG00000236307 ENSG00000236347 ENSG00000236352 ENSG00000236542 ENSG00000236591
ENSG00000236617 ENSG00000236751 ENSG00000237027 ENSG00000237298 ENSG00000237601 ENSG00000237753 ENSG00000237854 ENSG00000237980 ENSG00000238150 ENSG00000238344 ENSG00000239969 ENSG00000240216 ENSG00000241990 ENSG00000242267 ENSG00000242337 ENSG00000242390 ENSG00000242759 ENSG00000243024 ENSG00000243243 ENSG00000243498 ENSG00000243583 ENSG00000243810 ENSG00000244167 ENSG00000244239 ENSG00000244255
ENSG00000244573 ENSG00000244619 ENSG00000244668 ENSG00000245059 ENSG00000245112 ENSG00000245281 ENSG00000245322 ENSG00000245552 ENSG00000245750 ENSG00000245904 ENSG00000245910 ENSG00000246095 ENSG00000246334 ENSG00000246560 ENSG00000246889 ENSG00000246982 ENSG00000247317 ENSG00000247844 ENSG00000248050 ENSG00000248092 ENSG00000248101 ENSG00000248121 ENSG00000248128 ENSG00000248161 ENSG00000248511
ENSG00000248538 ENSG00000248740 ENSG00000248840 ENSG00000249307 ENSG00000249378 ENSG00000249472 ENSG00000249519 ENSG00000249540 ENSG00000249661 ENSG00000249673 ENSG00000249679 ENSG00000249740 ENSG00000249773 ENSG00000249898 ENSG00000250025 ENSG00000250244 ENSG00000250264 ENSG00000250299 ENSG00000250343 ENSG00000250362 ENSG00000250634 ENSG00000250678 ENSG00000251079 ENSG00000251131 ENSG00000251161
ENSG00000251450 ENSG00000251675 ENSG00000251680 ENSG00000251685 ENSG00000252139 ENSG00000252192 ENSG00000253047 ENSG00000253172 ENSG00000253196 ENSG00000253257 ENSG00000253320 ENSG00000253553 ENSG00000253695 ENSG00000253852 ENSG00000253882 ENSG00000254054 ENSG00000254554 ENSG00000254854 ENSG00000254929 ENSG00000255121 ENSG00000255144 ENSG00000255145 ENSG00000255198 ENSG00000255254 ENSG00000255401
ENSG00000255439 ENSG00000255507 ENSG00000255513 ENSG00000255517 ENSG00000255533 ENSG00000255563 ENSG00000255585 ENSG00000255921 ENSG00000255966 ENSG00000255992 ENSG00000256028 ENSG00000256100 ENSG00000256372 ENSG00000256377 ENSG00000256632 ENSG00000256681 ENSG00000256861 ENSG00000256950 ENSG00000256966 ENSG00000256969 ENSG00000257155 ENSG00000257303 ENSG00000257489 ENSG00000257512 ENSG00000257763
ENSG00000257800 ENSG00000257808 ENSG00000257839 ENSG00000257878 ENSG00000258101 ENSG00000258186 ENSG00000258256 ENSG00000258285 ENSG00000258311 ENSG00000258325 ENSG00000258404 ENSG00000258446 ENSG00000258504 ENSG00000258539 ENSG00000258620 ENSG00000258653 ENSG00000258665 ENSG00000258677 ENSG00000258728 ENSG00000258790 ENSG00000258999 ENSG00000259060 ENSG00000259164 ENSG00000259171 ENSG00000259215
ENSG00000259235 ENSG00000259251 ENSG00000259301 ENSG00000259347 ENSG00000259349 ENSG00000259363 ENSG00000259409 ENSG00000259522 ENSG00000259531 ENSG00000259532 ENSG00000259579 ENSG00000259637 ENSG00000259641 ENSG00000259687 ENSG00000259699 ENSG00000259700 ENSG00000259709 ENSG00000259738 ENSG00000259856 ENSG00000259910 ENSG00000259943 ENSG00000260000 ENSG00000260031 ENSG00000260156 ENSG00000260219
ENSG00000260274 ENSG00000260285 ENSG00000260342 ENSG00000260375 ENSG00000260430 ENSG00000260498 ENSG00000260565 ENSG00000260608 ENSG00000260658 ENSG00000260669 ENSG00000260678 ENSG00000260729 ENSG00000260735 ENSG00000260914 ENSG00000260927 ENSG00000261054 ENSG00000261067 ENSG00000261071 ENSG00000261147 ENSG00000261348 ENSG00000261459 ENSG00000261574 ENSG00000261575 ENSG00000261717 ENSG00000262099
ENSG00000262445 ENSG00000262772 ENSG00000262801 ENSG00000262879 ENSG00000263179 ENSG00000263219 ENSG00000263252 ENSG00000263809 ENSG00000263917 ENSG00000263934 ENSG00000264057 ENSG00000264093 ENSG00000264187 ENSG00000264300 ENSG00000264630 ENSG00000264860 ENSG00000265469 ENSG00000265758 ENSG00000265818 ENSG00000266441 ENSG00000266501 ENSG00000266575 ENSG00000266929 ENSG00000266973 ENSG00000266997
ENSG00000267001 ENSG00000267002 ENSG00000267022 ENSG00000267036 ENSG00000267047 ENSG00000267059 ENSG00000267084 ENSG00000267110 ENSG00000267140 ENSG00000267174 ENSG00000267179 ENSG00000267185 ENSG00000267228 ENSG00000267280 ENSG00000267287 ENSG00000267322 ENSG00000267334 ENSG00000267335 ENSG00000267340 ENSG00000267375 ENSG00000267396 ENSG00000267416 ENSG00000267532 ENSG00000267676 ENSG00000267750
ENSG00000267751 ENSG00000267827 ENSG00000268061 ENSG00000268133 ENSG00000268173 ENSG00000268186 ENSG00000268744 ENSG00000268750 ENSG00000268858 ENSG00000268869 ENSG00000268870 ENSG00000268889 ENSG00000269019 ENSG00000269303 ENSG00000269476 ENSG00000269680 ENSG00000269749 ENSG00000269859 ENSG00000269921 ENSG00000270136 ENSG00000270299 ENSG00000270316 ENSG00000270352 ENSG00000270419 ENSG00000270507
ENSG00000270607 ENSG00000270775 ENSG00000270781 ENSG00000270982 ENSG00000271086 ENSG00000271099 ENSG00000271284 ENSG00000271399 ENSG00000271430 ENSG00000271538 ENSG00000271784 ENSG00000271888 ENSG00000271949 ENSG00000272086 ENSG00000272145 ENSG00000272162 ENSG00000272172 ENSG00000272273 ENSG00000272277 ENSG00000272384 ENSG00000272459 ENSG00000272502 ENSG00000272523 ENSG00000272524 ENSG00000272556
ENSG00000272617 ENSG00000272663 ENSG00000272741 ENSG00000272888 ENSG00000272933 ENSG00000273004 ENSG00000273015 ENSG00000273106 ENSG00000273155 ENSG00000273171 ENSG00000273184 ENSG00000273272 ENSG00000273297 ENSG00000273345 ENSG00000273432 ENSG00000273654 ENSG00000273701 ENSG00000273734 ENSG00000274322 ENSG00000274430 ENSG00000275359 ENSG00000275386 ENSG00000275395 ENSG00000275406 ENSG00000275634
ENSG00000275674 ENSG00000275688 ENSG00000275693 ENSG00000275834 ENSG00000275944 ENSG00000276470 ENSG00000276784 ENSG00000277072 ENSG00000277502 ENSG00000277653 ENSG00000277755 ENSG00000277859 ENSG00000278013 ENSG00000278026 ENSG00000278050 ENSG00000278144 ENSG00000278400 ENSG00000278773 ENSG00000278922 ENSG00000278951 ENSG00000278953 ENSG00000278986 ENSG00000279021 ENSG00000279069 ENSG00000279126
ENSG00000279164 ENSG00000279221 ENSG00000279243 ENSG00000279268 ENSG00000279362 ENSG00000279423 ENSG00000279428 ENSG00000279488 ENSG00000279592 ENSG00000279691 ENSG00000279708 ENSG00000279719 ENSG00000279742 ENSG00000279744 ENSG00000279799 ENSG00000279852 ENSG00000279859 ENSG00000279865 ENSG00000280022 ENSG00000280028 ENSG00000280129 ENSG00000280151 ENSG00000280233 ENSG00000280277 ENSG00000280303
ENSG00000280406 ENSG00000280571 ENSG00000280607 ENSG00000280671 ENSG00000280890 ENSG00000280987 ENSG00000281010 ENSG00000281348 ENSG00000282527 ENSG00000282804 ENSG00000282988 ENSG00000283162 ENSG00000283189 ENSG00000283234 ENSG00000283299 ENSG00000283352 ENSG00000283430 ENSG00000283528 ENSG00000283590 ENTPD3-AS1 ENTPD5 ENTPD6 ENTPD8 EOMES EPB41L2
EPC1 EPC1-AS1 EPCAM EPG5 EPHA1 EPHA2 EPHA3 EPHB4 EPHX1 EPN1 EPOR EPRS1 EPS15 EPS8 EPS8L2 EPS8L3 ERBB2 ERC2 ERCC1 ERCC2 ERCC5 ERCC6 ERI1 ERI2 ERLEC1
ERMAP ERMARD ERN1 ESCO1 ESD ESF1 ESPN ESRP2 ESRRA ESRRG ESS2 ESYT2 ESYT3 ETFA ETFB ETFBKMT ETHE1 ETNK2 ETV1 ETV4 ETV6 EVA1A-AS EVA1B EVI5 EVI5L
EVL EVPL EXD1 EXD3 EXO1 EXOC1 EXOC2 EXOC3L1 EXOC3L4 EXOC5 EXOC6 EXOC6B EXOC7 EXOG EXOSC3 EXOSC6 EXOSC7 EXOSC8 EXTL1 EXTL3 EYA3 EYS EZH1 EZH2 F10
F11 F11R F12 F13B F2RL1 FAAH FAAH2 FAAP20 FABP3 FABP5P3 FAF2 FAH FAHD1 FAHD2A FAM107B FAM110A FAM117B FAM131A FAM135A FAM13A FAM151B FAM151B-DT FAM161B FAM162A FAM174B
FAM174C FAM186A FAM193B FAM20C FAM21EP FAM220A FAM222A FAM227B FAM228B FAM229B FAM3A FAM43A FAM76B FAM86B1 FAM86B3P FAM8A1 FAN1 FANCL FARP1 FARP2 FARSB FASN FASTK FASTKD1 FASTKD4
FASTKD5 FAT1 FAU FAXDC2 FBLL1 FBLN7 FBN3 FBRS FBRSL1 FBXL19 FBXL3 FBXL8 FBXL9P FBXO15 FBXO17 FBXO2 FBXO21 FBXO22 FBXO25 FBXO28 FBXO31 FBXO33 FBXO34 FBXO34-AS1 FBXO36
FBXO43 FBXO44 FBXO46 FBXO48 FBXO9 FBXW11 FBXW5 FBXW9 FCF1 FCGR2A FCGRT FCHO1 FCHO2 FCHSD2 FCMR FDX2 FDXACB1 FEM1A FEM1B FEM1C FERMT1 FERMT2 FERRY3 FGA FGD4
FGF14 FGF17 FGGY FGL1 FHAD1 FHIP2B FIBP FIG4 FIGN FIRRE FIS1 FKBP14 FKBP1A FKBP5 FKBP7 FKBP9 FKBPL FLCN FLII FLJ30679 FLJ38576 FLNA FLNB FLOT1 FLRT3
FLT3LG FLVCR1 FLVCR2 FLYWCH1 FMC1 FMC1-LUC7L2 FMN2 FMNL2 FMNL3 FMO5 FN1 FNBP1 FNDC3B FNDC4 FNTA FOCAD FOCAD-AS1 FOSB FOSL2 FOXA1 FOXA3 FOXD3-AS1 FOXJ3 FOXK2 FOXM1
FOXN2 FOXN3 FOXN3-AS1 FOXO1 FOXO3 FOXP2 FOXRED1 FOXRED2 FPR1 FRA10AC1 FRAS1 FRAT1 FRAT2 FREM2 FRG1 FRG1-DT FRG1CP FRG1HP FRS2 FRS3 FSAF1 FSD1 FSD1L FSIP1 FTO
FUBP1 FUCA2 FURIN FUS FUT5 FUT6 FXN FXR2 FXYD1 FYN FZD4 FZD4-DT FZD5 FZR1 G3BP1P1 G6PC1 G6PC3 GAB1 GABARAPL1 GABRA6 GABRB2 GABRE GADD45A GADD45B GADD45G
GADD45GIP1 GAL3ST1 GALE GALK1 GALK2 GALNT10 GALNT12 GALNT13 GALNT2 GALT GAMT GAN GANC GAPDH GARNL3 GARRE1 GART GAS2 GAS2L1 GASK1B GASK1B-AS1 GATA4 GATAD2A GATAD2B GATC
GBA1 GBA1LP GCC2 GCDH GCFC2 GCH1 GCHFR GCKR GCLC GCLM GCNT1 GCNT2 GCSIR GDE1 GDF15 GDF5 GDF9 GDPD3 GEMIN6 GET1 GFAP GFER GFI1 GFI1B GFM1
GFPT2 GGA1 GGACT GGT1 GGT5 GGT7 GHR GHRL GID4 GINM1 GINS1 GINS2 GINS3 GIPC2 GIT1 GJB1 GJC1 GJC2 GK5 GLB1 GLB1L2 GLDC GLE1 GLI1 GLIS2
GLIS2-AS1 GLMP GLOD5 GLRA1 GLS2 GLT8D2 GLTPD2 GLUD1 GLUD1P2 GLYATL1 GLYCTK GLYR1 GMCL1 GMDS GMEB1 GMFB GMFG GMPS GNA11 GNA13 GNAI2 GNAI3 GNAL GNB1 GNB2
GNB3 GNE GNG4 GNG7 GNL1 GNMT GNPAT GNPNAT1 GNPTG GNS GOLGA1 GOLGA8A GOLIM4 GOLM2 GOLPH3 GOLT1A GON4L GON7 GORASP2 GOT1 GOT1-DT GOT2 GPAM GPAT3 GPATCH3
GPATCH4 GPBP1L1 GPC6 GPCPD1 GPD1 GPHN GPHRB GPI GPR108 GPR160 GPR17 GPR35 GPR37L1 GPR39 GPR6 GPRC5B GPRC5C GPRC5D-AS1 GPRIN3 GPSM1 GPSM2 GPT GPT2 GPX1 GPX2
GPX3 GPX4 GRAMD1A GRAMD4 GRB2 GRB7 GREB1 GRIA4 GRID2 GRIK4 GRIN2B GRIN3B GRIP1 GRK6 GRM1 GRM2 GRSF1 GSAP GSDMD GSDME GSE1 GSG1 GSK3B-DT GSN GSR
GSTA4 GSTCD GSTO1 GTF2A1 GTF2A1-AS1 GTF2E1 GTF2E2 GTF2F1 GTF2H2C GTF2H4 GTF2I GTF2IRD1P1 GTF3C1 GTF3C2 GTF3C2-AS2 GTF3C3 GTF3C4 GTPBP1 GTPBP3 GUCD1 GUCY1A1 GUCY1A2 GUCY2D GUK1 GUSBP1
GUSBP2 GXYLT1 GYG1 GYG2 GYS1 GZF1 H1-0 H1-10 H1-2 H1-4 H1-5 H1-9P H2AC11 H2AC12 H2AC13 H2AC14 H2AC15 H2AC16 H2AC17 H2AC21 H2AC4 H2AC6 H2AC7 H2AC8 H2AJ
H2AX H2BC11 H2BC12 H2BC13 H2BC15 H2BC16P H2BC17 H2BC3 H2BC4 H2BC5 H2BC6 H2BC7 H2BC8 H3-3B H3C10 H3C11 H3C12 H3C4 H3C5P H3C6 H3C9P H3P1 H3P34 H3P42 H4C1
H4C11 H4C12 H4C16 H4C2 H4C3 H4C4 H4C5 H4C8 H6PD HAAO HACE1 HACL1 HADHA HADHB HAGH HAL HAUS1 HAUS8 HAVCR1 HCAR3 HCFC2 HCG15 HCG20 HCG27 HCG9
HCN3 HCP5 HDAC1 HDAC11 HDAC2 HDAC5 HDDC3 HDGF HDLBP HEATR3 HEATR4 HEATR5A HEATR5A-DT HEATR6 HEBP2 HECTD1 HECTD3 HEG1 HELLS HELZ HEMK1 HEMK2 HEPACAM2 HERC4 HERC5
HERPUD1 HES1 HES4 HES6 HEXA HEXA-AS1 HEXB HEXIM1 HEXIM2-AS2 HEY1 HGD HGFAC HHATL HIBADH HIBCH HIF1A HIF1A-AS3 HIGD1A HIGD1B HIGD2A HIKESHIP2 HILPDA HILPDA-AS1 HINFP HINT1
HINT2 HIP1 HIPK1 HIPK1-AS1 HIPK3 HIRA HISLA HIST1H3C HIVEP1 HJV HLA-E HLCS-AS1 HLF HLTF HM13 HM13-IT1 HMG20B HMGA1 HMGA2-AS1 HMGB1 HMGB2 HMGN3 HMGXB3 HMOX1 HNF1A
HNF1A-AS1 HNF4A-AS1 HNMT HNRNPC HNRNPF HNRNPH3 HNRNPL HNRNPLL HNRNPUL2 HNRNPUL2-BSCL2 HOMER1 HOMER2 HOMER3 HOOK1 HOOK2 HOXA6 HOXC6 HOXC9 HP HPCA HPCAL1 HPD HPN HPN-AS1 HPR
